Organism: Homo sapiens
Source: Enrichr library Reactome Pathways 2024
Set type: genes taking part in a curated pathway
Resource: https://reactome.org/download-data

Genes (9):
MPG OGG1 MUTYH MBD4 SMUG1 TDG UNG NTHL1 APEX1

Gene list: Displacement Of DNA Glycosylase By APEX1
